Gene list: GOBP_POSITIVE_REGULATION_OF_INTRINSIC_APOPTOTIC_SIGNALING_PATHWAY_BY_P53_CLASS_MEDIATOR
Species: Mus musculus
Database: MSigDB 2026.2.Mm, GO biological process
Description: positive regulation of intrinsic apoptotic signaling pathway by p53 class mediator
Exact source: GO:1902255

Members (11):
Knl1 Msx1 Myc Pdcd5 Rpl26 Rps7 Sh3glb1 Steap3 Trp53bp1 Trp73 Ubb
